Split hand
Homo sapiens, Human Phenotype Ontology gene annotations

A condition in which middle parts of the hand (fingers and metacarpals) are missing giving a cleft appearance. The severity is very variable ranging from slightly hypoplastic middle fingers over absent middle fingers as far as oligo- or monodactyl hands.

Identifier: HP:0001171
Synonyms: Ectrodactyly of the hand; Hand ectrodactyly; Split-hand
Parent terms: is a Abnormal hand morphology; is a Ectrodactyly

Genes with this phenotype in their diseases (65):
- GDAP1 (ganglioside induced differentiation associated protein 1): Charcot-Marie-Tooth disease axonal type 2K (OMIM:607831); Autosomal recessive Charcot-Marie-Tooth disease with hoarseness (ORPHA:101097, frequent)
- FGFR3 (fibroblast growth factor receptor 3): Thanatophoric dysplasia type 1 (ORPHA:1860, very frequent)
- WHCR (Wolf-Hirschhorn syndrome): Wolf-Hirschhorn syndrome (OMIM:194190, occasional)
- FGFRL1 (fibroblast growth factor receptor like 1): Wolf-Hirschhorn syndrome (OMIM:194190, occasional)
- DLG5 (discs large MAGUK scaffold protein 5): Yuksel-Vogel-Bauer syndrome (OMIM:620703, 1/2)
- WNT7A (Wnt family member 7A): phocomelia, Schinzel type (OMIM:276820, frequent)
- IDS (iduronate 2-sulfatase): mucopolysaccharidosis type 2 (OMIM:309900)
- ITGB6 (integrin subunit beta 6): Alopecia-intellectual disability syndrome (ORPHA:2850, frequent)
- EGR2 (early growth response 2): Charcot-Marie-Tooth disease type 3 (OMIM:145900)
- RBPJ (recombination signal binding protein for immunoglobulin kappa J region): Adams-Oliver syndrome (ORPHA:974, frequent)
- WNT10B (Wnt family member 10B): Isolated split hand-split foot malformation (ORPHA:2440, occasional); split hand-foot malformation 6 (OMIM:225300)
- CTBP1 (C-terminal binding protein 1): Wolf-Hirschhorn syndrome (ORPHA:280, frequent); Wolf-Hirschhorn syndrome (OMIM:194190, occasional)
- NOTCH1 (notch receptor 1): Adams-Oliver syndrome (ORPHA:974, frequent)
- NXN (nucleoredoxin): Autosomal recessive Robinow syndrome (ORPHA:1507, occasional)
- ARHGAP31 (Rho GTPase activating protein 31): Adams-Oliver syndrome (ORPHA:974, frequent)
- SEM1 (SEM1 26S proteasome subunit): Isolated split hand-split foot malformation (ORPHA:2440, occasional)
- MORC2 (MORC family CW-type zinc finger 2): Charcot-Marie-Tooth disease axonal type 2Z (OMIM:616688, occasional)
- CTSD (cathepsin D): neuronal ceroid lipofuscinosis 10 (OMIM:610127, 1/4)
- HSD17B4 (hydroxysteroid 17-beta dehydrogenase 4): d-bifunctional protein deficiency (OMIM:261515)
- PRX (periaxin): Charcot-Marie-Tooth disease type 3 (OMIM:145900)
- GLI3 (GLI family zinc finger 3): Isolated tibial hemimelia (ORPHA:93322, frequent)
- MPZ (myelin protein zero): Charcot-Marie-Tooth disease type 1B (OMIM:118200); Charcot-Marie-Tooth disease type 3 (OMIM:145900)
- JPH1 (junctophilin 1): Charcot-Marie-Tooth disease axonal type 2K (OMIM:607831)
- NSD2 (nuclear receptor binding SET domain protein 2): Wolf-Hirschhorn syndrome (ORPHA:280, frequent); Wolf-Hirschhorn syndrome (OMIM:194190, occasional)
- DHCR7 (7-dehydrocholesterol reductase): Smith-Lemli-Opitz syndrome (ORPHA:818, occasional)
- HNRNPA1 (heterogeneous nuclear ribonucleoprotein A1): HNRNPA1-related adult-onset distal myopathy (ORPHA:399086, occasional); distal myopathy 3 (OMIM:610099)
- EOGT (EGF domain specific O-linked N-acetylglucosamine transferase): Adams-Oliver syndrome (ORPHA:974, frequent)
- MAP3K20 (mitogen-activated protein kinase kinase kinase 20): split-foot malformation-mesoaxial polydactyly syndrome (OMIM:616890, 5/5)
- BHLHA9 (basic helix-loop-helix family member a9): Tibial aplasia-ectrodactyly syndrome (ORPHA:3329, very frequent)
- CDH3 (cadherin 3): EEM syndrome (OMIM:225280, 1/5)
- GNPTAB (N-acetylglucosamine-1-phosphate transferase subunits alpha and beta): mucolipidosis type II (OMIM:252500)
- AHSG (alpha 2-HS glycoprotein): Alopecia-intellectual disability syndrome (ORPHA:2850, frequent)
- NELFA (negative elongation factor complex member A): Wolf-Hirschhorn syndrome (ORPHA:280, frequent)
- SBF2 (SET binding factor 2): Charcot-Marie-Tooth disease type 4B2 (OMIM:604563)
- DLX6 (distal-less homeobox 6): Isolated split hand-split foot malformation (ORPHA:2440, occasional)
- MCM3AP (minichromosome maintenance complex component 3 associated protein): peripheral neuropathy, autosomal recessive, with or without impaired intellectual development (OMIM:618124, 2/4)
- PORCN (porcupine O-acyltransferase): focal dermal hypoplasia (OMIM:305600, 1/1)
- IRF6 (interferon regulatory factor 6): Autosomal dominant popliteal pterygium syndrome (ORPHA:1300, occasional)
- MED12 (mediator complex subunit 12): FG syndrome 1 (OMIM:305450)
- TP63 (tumor protein p63): ectrodactyly, ectodermal dysplasia, and cleft lip-palate syndrome 3 (OMIM:604292, 1/6); Isolated split hand-split foot malformation (ORPHA:2440, occasional); ADULT syndrome (OMIM:103285); 3 more
- NEFL (neurofilament light chain): Charcot-Marie-Tooth disease dominant intermediate G (OMIM:617882)
- PIGG (phosphatidylinositol glycan anchor biosynthesis class G (EMM blood group)): Wolf-Hirschhorn syndrome (ORPHA:280, frequent)
- BTRC (beta-transducin repeat containing E3 ubiquitin protein ligase): Isolated split hand-split foot malformation (ORPHA:2440, occasional)
- FGFR1 (fibroblast growth factor receptor 1): Hartsfield syndrome (ORPHA:2117, frequent)
- TCTN3 (tectonic family member 3): Orofaciodigital syndrome type 4 (ORPHA:2753, frequent)
- FBXW4 (F-box and WD repeat domain containing 4): Isolated split hand-split foot malformation (ORPHA:2440, occasional)
- LEF1 (lymphoid enhancer binding factor 1): Ectodermal dysplasia 17 with or without limb malformations (OMIM:621224, 3/12)
- TBX5 (T-box transcription factor 5): Holt-Oram syndrome (ORPHA:392, very frequent)
- CPLX1 (complexin 1): Wolf-Hirschhorn syndrome (ORPHA:280, frequent); Wolf-Hirschhorn syndrome (OMIM:194190, occasional)
- ARSB (arylsulfatase B): mucopolysaccharidosis type 6 (OMIM:253200, 38/38)
- SLC52A2 (solute carrier family 52 member 2): Brown-Vialetto-van Laere syndrome 2 (OMIM:614707)
- LSS (lanosterol synthase): Alopecia-intellectual disability syndrome (ORPHA:2850, frequent)
- NDRG1 (N-myc downstream regulated 1): Charcot-Marie-Tooth disease type 4D (ORPHA:99950, occasional)
- PMP22 (peripheral myelin protein 22): Charcot-Marie-Tooth disease type 1E (OMIM:118300); Charcot-Marie-Tooth disease type 1A (OMIM:118220); Charcot-Marie-Tooth disease type 1E (ORPHA:90658, occasional); 1 more
- LETM1 (leucine zipper and EF-hand containing transmembrane protein 1): Wolf-Hirschhorn syndrome (ORPHA:280, frequent); Wolf-Hirschhorn syndrome (OMIM:194190, occasional)
- MMP2 (matrix metallopeptidase 2): multicentric osteolysis, nodulosis, and arthropathy (OMIM:259600)
- CTDP1 (CTD phosphatase 1): congenital cataracts-facial dysmorphism-neuropathy syndrome (OMIM:604168)
- ROR2 (ROR family WNT receptor 2): Autosomal recessive Robinow syndrome (ORPHA:1507, occasional)
- DLL4 (delta like canonical Notch ligand 4): Adams-Oliver syndrome (ORPHA:974, frequent)
- HINT1 (histidine triad nucleotide binding protein 1): Autosomal recessive axonal neuropathy with neuromyotonia (ORPHA:324442, very rare)
- DOCK6 (dedicator of cytokinesis 6): Adams-Oliver syndrome (ORPHA:974, frequent)
- EPS15L1 (epidermal growth factor receptor pathway substrate 15 like 1): Isolated split hand-split foot malformation (ORPHA:2440, occasional)
- SVBP (small vasohibin binding protein): neurodevelopmental disorder with ataxia, hypotonia, and microcephaly (OMIM:618569, 2/8)
- BSCL2 (BSCL2 lipid droplet biogenesis associated, seipin): hereditary spastic paraplegia 17 (OMIM:270685, 1/1); Autosomal dominant spastic paraplegia type 17 (ORPHA:100998, occasional)
- DLX5 (distal-less homeobox 5): Isolated split hand-split foot malformation (ORPHA:2440, occasional); split hand-foot malformation 1 (OMIM:183600, very frequent); split hand-foot malformation 1 with sensorineural hearing loss (OMIM:220600, 2/2)
